GO term: signaling receptor complex adaptor activity
Species: Homo sapiens
Database: Gene Ontology annotations
Description: The binding activity of a molecule that provides a physical support for the assembly of a multiprotein receptor signaling complex.
Identifier: GO:0030159
Synonyms: receptor signaling complex adaptor activity; receptor signaling complex scaffold activity; receptor signaling complex scaffold protein activity; receptor signalling complex adaptor activity; receptor signalling complex scaffold activity
Parent terms: is a signaling adaptor activity
Child terms with annotated genes: transmembrane receptor protein tyrosine kinase adaptor activity (18); synaptic receptor adaptor activity (5)
Aspect: molecular function
Evidence codes: EXP inferred from experiment; IBA biological aspect of ancestor; IDA direct assay; IEA electronic annotation; IMP mutant phenotype; IPI physical interaction; ISS sequence or structural similarity; NAS non-traceable author statement

Genes annotated directly (26):
- GRIP1 (glutamate receptor interacting protein 1): enables, NAS PMID:10197531
- NCK1 (NCK adaptor protein 1): enables, NAS PMID:12110186
- GNGT1 (G protein subunit gamma transducin 1): enables, ISS; IEA
- CARD10 (caspase recruitment domain family member 10): enables, NAS PMID:11259443
- IRS1 (insulin receptor substrate 1): enables, IDA PMID:7493946; IEA
- SPATA2 (spermatogenesis associated 2): enables, IDA PMID:27545878; IBA
- CD3G (CD3 gamma subunit of T-cell receptor complex): enables, NAS PMID:12794121
- SORBS1 (sorbin and SH3 domain containing 1): enables, IDA PMID:11374898; IBA; ISS PMID:9447983
- PTPN11 (protein tyrosine phosphatase non-receptor type 11): enables, IPI with INSR, IRS1 PMID:7493946
- LRRK2 (leucine rich repeat kinase 2): enables, IDA (part of positive regulation of canonical Wnt signaling pathway; has input Wnt signalosome) PMID:22899650
- GNB1 (G protein subunit beta 1): enables, ISS; IBA
- DLG5 (discs large MAGUK scaffold protein 5): enables, NAS PMID:12353226
- NUP62 (nucleoporin 62): enables, IDA PMID:11244088
- SH2B3 (SH2B adaptor protein 3): enables, ISS; IEA
- GRB10 (growth factor receptor bound protein 10): enables, IBA; IEA
- CD19 (CD19 molecule): enables, EXP PMID:16672701; IBA
- NCK2 (NCK adaptor protein 2): enables, NAS PMID:12110186
- CDH5 (cadherin 5): enables, IMP PMID:11950700
- RGS14 (regulator of G protein signaling 14): enables, ISS; IEA
- DEDD2 (death effector domain containing 2): enables, NAS PMID:11741985
- MMS19 (MMS19 cytosolic iron-sulfur assembly component): enables, NAS PMID:11279242
- CD3E (CD3 epsilon subunit of T-cell receptor complex): enables, NAS PMID:9886373
- MAGI2 (membrane associated guanylate kinase, WW and PDZ domain containing 2): enables, IDA PMID:11526121; IBA
- LAT (linker for activation of T cells): enables, IDA PMID:9489702; IBA
- ROPN1B (rhophilin associated tail protein 1B): enables, NAS PMID:11278869
- LDLRAP1 (low density lipoprotein receptor adaptor protein 1): enables, IMP PMID:15166224

Genes annotated directly: enables, IBA (6):
- MAPK8IP3 (mitogen-activated protein kinase 8 interacting protein 3)
- SPAG9 (sperm associated antigen 9)
- GNB2 (G protein subunit beta 2)
- GNB5 (G protein subunit beta 5)
- GNB4 (G protein subunit beta 4)
- GNB3 (G protein subunit beta 3)

Genes annotated directly: enables, IEA (4):
SHB, SHANK1, GIT1, CRK

Further genes annotated to more specific terms (20):
SHC1, TRADD, FRS3, STAP1, FRS2, SH2B2, GAB2, DLG4, IRS2, IRS4, PIK3R1, SHANK3, GRB2, SHANK2, DOK2, HOMER2, SH2B1, BLNK, GAB4, TRAT1
